resistance to chemicals: decreased (potassium chloride)
Saccharomyces cerevisiae S288C, Saccharomyces Genome Database phenotype annotations

Parent terms: is a resistance to chemicals: decreased

Genes whose perturbation gives this phenotype (11):
- RHO5 (Rho family GTPase RHO5): null, heterozygous diploid, systematic mutation set PMID:24360837
- MCM1 (transcription factor MCM1): reduction of function, classical genetics PMID:16278448
- ATP16 (F1F0 ATP synthase subunit delta): null, heterozygous diploid, systematic mutation set PMID:24360837
- GPD1 (glycerol-3-phosphate dehydrogenase (NAD(+)) GPD1): null, homozygous diploid, systematic mutation set PMID:24360837
- ADE12 (adenylosuccinate synthase): null, homozygous diploid, systematic mutation set PMID:24360837
- PBS2 (mitogen-activated protein kinase kinase PBS2): null, homozygous diploid, systematic mutation set PMID:24360837
- YDL023C: null, homozygous diploid, systematic mutation set PMID:24360837
- YOR008C-A (uncharacterized protein): null, heterozygous diploid, systematic mutation set PMID:24360837
- HOG1 (mitogen-activated protein kinase HOG1): null, homozygous diploid, systematic mutation set PMID:24360837
- RSP5 (NEDD4 family E3 ubiquitin-protein ligase): reduction of function, classical genetics PMID:29106511
- SFL1 (Sfl1p): null, heterozygous diploid, systematic mutation set PMID:24360837
